Relations of Homo sapiens ZNF879 in curated interaction databases, through Pathway Commons

ZNF879 interacts with ARHGAP24 (BioGRID) [PMID 36168627]; CHAF1B (IntAct) [PMID 35914814]; CUL3 (BioGRID) [PMID 35563538]; DDX39A (BioGRID) [PMID 32393512].